# AT5G66940 binding targets (part 2 of 2)

Organism: Arabidopsis thaliana
Source: Plant Cistrome DAP-seq (O'Malley et al. 2016)
Assay: DAP-seq on PCR-amplified, unmethylated leaf genomic DNA
Peaks: 16383
Target rule: peak summit from 1,000 bp upstream to 200 bp downstream of the gene start

Genes with a peak near their start, continued:
AT4G15700, AT4G15830, AT4G15840, AT4G15990, AT4G16000, AT4G16080, AT4G16090, AT4G16140, AT4G16360, AT4G16447, AT4G16451, AT4G16560, AT4G16580, AT4G16610, AT4G16640, AT4G16680, AT4G16695, AT4G16750, AT4G16765, AT4G16800, AT4G16850, AT4G17250, AT4G17350, AT4G17360, AT4G17370,
AT4G17565, AT4G17650, AT4G17660, AT4G17718, AT4G17720, AT4G17760, AT4G17765, AT4G17810, AT4G17900, AT4G17960, AT4G17990, AT4G17998, AT4G18000, AT4G18180, AT4G18220, AT4G18280, AT4G18282, AT4G18340, AT4G18465, AT4G18520, AT4G18570, AT4G18590, AT4G18596, AT4G18630, AT4G18850,
AT4G18930, AT4G19050, AT4G19060, AT4G19160, AT4G19180, AT4G19200, AT4G19220, AT4G19250, AT4G19360, AT4G19410, AT4G19440, AT4G19460, AT4G19670, AT4G19740, AT4G19830, AT4G19890, AT4G19940, AT4G19950, AT4G19970, AT4G20040, AT4G20095, AT4G20300, AT4G20430, AT4G20760, AT4G20930,
AT4G20970, AT4G21240, AT4G21310, AT4G21500, AT4G21520, AT4G21580, AT4G21700, AT4G21770, AT4G21780, AT4G21895, AT4G21910, AT4G21970, AT4G22060, AT4G22160, AT4G22165, AT4G22212, AT4G22285, AT4G22440, AT4G22513, AT4G22560, AT4G22730, AT4G22758, AT4G22980, AT4G23350, AT4G23370,
AT4G23380, AT4G23390, AT4G23432, AT4G23520, AT4G23530, AT4G23670, AT4G23720, AT4G23770, AT4G23870, AT4G24015, AT4G24050, AT4G24060, AT4G24090, AT4G24140, AT4G24231, AT4G24265, AT4G24290, AT4G24300, AT4G24310, AT4G24320, AT4G24420, AT4G24430, AT4G24565, AT4G24710, AT4G24750,
AT4G24840, AT4G24970, AT4G25280, AT4G25580, AT4G25835, AT4G25980, AT4G26040, AT4G26130, AT4G26280, AT4G26390, AT4G26410, AT4G26470, AT4G26483, AT4G26488, AT4G26490, AT4G26540, AT4G26582, AT4G26620, AT4G26660, AT4G26675, AT4G26701, AT4G26710, AT4G26810, AT4G26830, AT4G26950,
AT4G26990, AT4G27240, AT4G27350, AT4G27415, AT4G27435, AT4G27560, AT4G27585, AT4G27590, AT4G27620, AT4G27660, AT4G27740, AT4G27852, AT4G27870, AT4G27880, AT4G27885, AT4G27890, AT4G27980, AT4G28100, AT4G28150, AT4G28160, AT4G28300, AT4G28330, AT4G28650, AT4G28770, AT4G28775,
AT4G28780, AT4G28800, AT4G28811, AT4G28940, AT4G29033, AT4G29035, AT4G29050, AT4G29100, AT4G29450, AT4G29490, AT4G29560, AT4G29570, AT4G29590, AT4G29600, AT4G29620, AT4G29650, AT4G29680, AT4G29790, AT4G29950, AT4G29960, AT4G30020, AT4G30250, AT4G30330, AT4G30350, AT4G30500,
AT4G30620, AT4G30630, AT4G30670, AT4G30770, AT4G30790, AT4G30820, AT4G30830, AT4G30940, AT4G31000, AT4G31010, AT4G31020, AT4G31030, AT4G31100, AT4G31240, AT4G31248, AT4G31250, AT4G31265, AT4G31280, AT4G31360, AT4G31450, AT4G31460, AT4G31660, AT4G31740, AT4G31760, AT4G32000,
AT4G32140, AT4G32272, AT4G32290, AT4G32330, AT4G32340, AT4G32440, AT4G32475, AT4G32600, AT4G32700, AT4G32785, AT4G32820, AT4G32860, AT4G32990, AT4G33040, AT4G33110, AT4G33160, AT4G33170, AT4G33230, AT4G33280, AT4G33290, AT4G33440, AT4G33565, AT4G33700, AT4G33870, AT4G33890,
AT4G33900, AT4G33960, AT4G33980, AT4G34180, AT4G34220, AT4G34540, AT4G34555, AT4G34588, AT4G34600, AT4G34960, AT4G34975, AT4G35070, AT4G35080, AT4G35270, AT4G35360, AT4G35370, AT4G35380, AT4G35510, AT4G35540, AT4G35720, AT4G35733, AT4G35820, AT4G35837, AT4G35987, AT4G36080,
AT4G36140, AT4G36170, AT4G36270, AT4G36430, AT4G36470, AT4G36520, AT4G36590, AT4G36635, AT4G36750, AT4G36840, AT4G36860, AT4G36970, AT4G36988, AT4G37100, AT4G37180, AT4G37220, AT4G37240, AT4G37250, AT4G37280, AT4G37380, AT4G37510, AT4G37550, AT4G37560, AT4G37660, AT4G37700,
AT4G37860, AT4G37900, AT4G38050, AT4G38215, AT4G38250, AT4G38480, AT4G38670, AT4G38730, AT4G38780, AT4G38781, AT4G38790, AT4G38810, AT4G38825, AT4G38950, AT4G39110, AT4G39170, AT4G39190, AT4G39230, AT4G39235, AT4G39470, AT4G39630, AT4G39680, AT4G39700, AT4G39720, AT4G39750,
AT4G39753, AT4G39810, AT4G39820, AT4G39830, AT4G39840, AT4G39970, AT4G39985, AT4G40040, AT4G40045, AT4G40080, AT5G01020, AT5G01030, AT5G01050, AT5G01090, AT5G01110, AT5G01140, AT5G01170, AT5G01200, AT5G01250, AT5G01300, AT5G01365, AT5G01380, AT5G01430, AT5G01440, AT5G01660,
AT5G01720, AT5G01850, AT5G01880, AT5G01881, AT5G01910, AT5G01980, AT5G02000, AT5G02330, AT5G02435, AT5G02440, AT5G02570, AT5G02580, AT5G02700, AT5G02710, AT5G02760, AT5G03110, AT5G03180, AT5G03310, AT5G03380, AT5G03390, AT5G03440, AT5G03445, AT5G03460, AT5G03510, AT5G03560,
AT5G03640, AT5G03750, AT5G03870, AT5G03890, AT5G04080, AT5G04120, AT5G04160, AT5G04170, AT5G04238, AT5G04267, AT5G04310, AT5G04350, AT5G04500, AT5G04550, AT5G04710, AT5G04885, AT5G04980, AT5G05010, AT5G05090, AT5G05190, AT5G05300, AT5G05310, AT5G05365, AT5G05420, AT5G05790,
AT5G05830, AT5G05890, AT5G05960, AT5G05965, AT5G05985, AT5G06120, AT5G06125, AT5G06130, AT5G06330, AT5G06370, AT5G06380, AT5G06470, AT5G06540, AT5G06570, AT5G06610, AT5G06670, AT5G06685, AT5G06810, AT5G07040, AT5G07152, AT5G07170, AT5G07260, AT5G07310, AT5G07322, AT5G07330,
AT5G07360, AT5G07580, AT5G07670, AT5G07675, AT5G07710, AT5G07790, AT5G07800, AT5G07810, AT5G07940, AT5G08240, AT5G08350, AT5G08430, AT5G08520, AT5G08650, AT5G08660, AT5G08670, AT5G08680, AT5G09225, AT5G09310, AT5G09345, AT5G09390, AT5G09445, AT5G09460, AT5G09461, AT5G09462,
AT5G09463, AT5G09720, AT5G09800, AT5G09850, AT5G10020, AT5G10040, AT5G10235, AT5G10278, AT5G10290, AT5G10340, AT5G10350, AT5G10460, AT5G10570, AT5G10625, AT5G10650, AT5G10700, AT5G10750, AT5G10820, AT5G10830, AT5G10950, AT5G10970, AT5G10980, AT5G10990, AT5G11020, AT5G11130,
AT5G11140, AT5G11330, AT5G11360, AT5G11370, AT5G11410, AT5G11470, AT5G11500, AT5G11660, AT5G11770, AT5G11780, AT5G11900, AT5G11990, AT5G12043, AT5G12150, AT5G12236, AT5G12470, AT5G12890, AT5G12900, AT5G12950, AT5G12970, AT5G13210, AT5G13310, AT5G13370, AT5G13410, AT5G13760,
AT5G13770, AT5G13780, AT5G13880, AT5G13970, AT5G13980, AT5G14150, AT5G14160, AT5G14210, AT5G14370, AT5G14495, AT5G14500, AT5G14770, AT5G14920, AT5G14940, AT5G15000, AT5G15254, AT5G15260, AT5G15265, AT5G15560, AT5G15640, AT5G15660, AT5G15670, AT5G15725, AT5G15750, AT5G15790,
AT5G15815, AT5G15820, AT5G15845, AT5G15940, AT5G15948, AT5G15950, AT5G16010, AT5G16030, AT5G16070, AT5G16285, AT5G16286, AT5G16360, AT5G16450, AT5G16567, AT5G16610, AT5G16680, AT5G16720, AT5G16870, AT5G16880, AT5G17080, AT5G17190, AT5G17233, AT5G17270, AT5G17440, AT5G17470,
AT5G17500, AT5G17570, AT5G17630, AT5G17670, AT5G17730, AT5G17760, AT5G17840, AT5G17847, AT5G17850, AT5G17960, AT5G17980, AT5G18130, AT5G18260, AT5G18310, AT5G18403, AT5G18420, AT5G18460, AT5G18470, AT5G18475, AT5G18600, AT5G18661, AT5G18720, AT5G18880, AT5G18980, AT5G19060,
AT5G19120, AT5G19130, AT5G19420, AT5G19430, AT5G19700, AT5G19830, AT5G19870, AT5G19875, AT5G19900, AT5G19950, AT5G19960, AT5G20045, AT5G20181, AT5G20740, AT5G20810, AT5G20860, AT5G20885, AT5G20940, AT5G21030, AT5G21090, AT5G21910, AT5G21970, AT5G22090, AT5G22180, AT5G22190,
AT5G22210, AT5G22310, AT5G22430, AT5G22490, AT5G22530, AT5G22540, AT5G22550, AT5G22680, AT5G22690, AT5G22730, AT5G22780, AT5G22850, AT5G22860, AT5G22930, AT5G22990, AT5G23100, AT5G23170, AT5G23200, AT5G23240, AT5G23350, AT5G23360, AT5G23370, AT5G23390, AT5G23400, AT5G23405,
AT5G23460, AT5G23480, AT5G23760, AT5G23830, AT5G23850, AT5G23890, AT5G23910, AT5G24130, AT5G24240, AT5G24250, AT5G24318, AT5G24355, AT5G24390, AT5G24430, AT5G24570, AT5G24600, AT5G24680, AT5G24690, AT5G24710, AT5G24760, AT5G24880, AT5G25030, AT5G25040, AT5G25050, AT5G25240,
AT5G25265, AT5G25280, AT5G25360, AT5G25410, AT5G25475, AT5G25590, AT5G25640, AT5G25770, AT5G25840, AT5G26080, AT5G26090, AT5G26190, AT5G26220, AT5G26280, AT5G26300, AT5G26330, AT5G26620, AT5G26630, AT5G26680, AT5G26710, AT5G26730, AT5G26740, AT5G26800, AT5G26848, AT5G26912,
AT5G27220, AT5G27530, AT5G27650, AT5G27889, AT5G27890, AT5G28010, AT5G28040, AT5G28237, AT5G28295, AT5G28400, AT5G28620, AT5G28690, AT5G29054, AT5G33330, AT5G33370, AT5G35120, AT5G35450, AT5G35470, AT5G35475, AT5G35525, AT5G35580, AT5G35603, AT5G35610, AT5G35735, AT5G35950,
AT5G35960, AT5G36190, AT5G37310, AT5G37474, AT5G37478, AT5G37530, AT5G37730, AT5G37740, AT5G37760, AT5G37790, AT5G37840, AT5G37860, AT5G37900, AT5G37960, AT5G37980, AT5G38070, AT5G38170, AT5G38197, AT5G38212, AT5G38270, AT5G38310, AT5G38344, AT5G38440, AT5G38510, AT5G38520,
AT5G38570, AT5G38690, AT5G38760, AT5G38960, AT5G39250, AT5G39380, AT5G39410, AT5G39471, AT5G39490, AT5G39580, AT5G39581, AT5G40000, AT5G40150, AT5G40155, AT5G40348, AT5G40400, AT5G40460, AT5G40470, AT5G40540, AT5G40600, AT5G40620, AT5G40640, AT5G40700, AT5G40710, AT5G40720,
AT5G40830, AT5G40855, AT5G40860, AT5G40960, AT5G40970, AT5G40980, AT5G41050, AT5G41060, AT5G41100, AT5G41180, AT5G41250, AT5G41310, AT5G41380, AT5G41450, AT5G41470, AT5G41490, AT5G41580, AT5G41612, AT5G41620, AT5G41640, AT5G41650, AT5G41690, AT5G41730, AT5G41740, AT5G41750,
AT5G41760, AT5G41761, AT5G41810, AT5G41920, AT5G41970, AT5G42010, AT5G42053, AT5G42200, AT5G42203, AT5G42350, AT5G42360, AT5G42370, AT5G42405, AT5G42430, AT5G42570, AT5G42660, AT5G42720, AT5G42765, AT5G42860, AT5G42895, AT5G43000, AT5G43180, AT5G43200, AT5G43210, AT5G43230,
AT5G43240, AT5G43450, AT5G43455, AT5G43460, AT5G43535, AT5G43680, AT5G43725, AT5G43745, AT5G43790, AT5G43960, AT5G44060, AT5G44080, AT5G44150, AT5G44260, AT5G44306, AT5G44350, AT5G44410, AT5G44565, AT5G44578, AT5G44582, AT5G44720, AT5G44910, AT5G44940, AT5G45000, AT5G45120,
AT5G45190, AT5G45200, AT5G45310, AT5G45320, AT5G45470, AT5G45475, AT5G45540, AT5G45720, AT5G45740, AT5G45745, AT5G45910, AT5G45920, AT5G45973, AT5G46080, AT5G46650, AT5G46710, AT5G46770, AT5G46780, AT5G46810, AT5G46850, AT5G46874, AT5G46970, AT5G46980, AT5G47060, AT5G47070,
AT5G47130, AT5G47160, AT5G47170, AT5G47180, AT5G47260, AT5G47440, AT5G47540, AT5G47590, AT5G47610, AT5G47730, AT5G47790, AT5G47800, AT5G47900, AT5G47920, AT5G47970, AT5G47980, AT5G48020, AT5G48060, AT5G48175, AT5G48200, AT5G48240, AT5G48360, AT5G48385, AT5G48440, AT5G48460,
AT5G48465, AT5G48470, AT5G48490, AT5G48500, AT5G48605, AT5G48640, AT5G48650, AT5G48657, AT5G48660, AT5G48680, AT5G48750, AT5G48800, AT5G48940, AT5G48970, AT5G49015, AT5G49170, AT5G49215, AT5G49250, AT5G49260, AT5G49280, AT5G49320, AT5G49334, AT5G49370, AT5G49380, AT5G49410,
AT5G49530, AT5G49700, AT5G49800, AT5G49850, AT5G49900, AT5G49950, AT5G49960, AT5G50010, AT5G50011, AT5G50012, AT5G50040, AT5G50090, AT5G50115, AT5G50120, AT5G50150, AT5G50290, AT5G50410, AT5G50780, AT5G50860, AT5G50900, AT5G50915, AT5G51055, AT5G51110, AT5G51190, AT5G51270,
AT5G51360, AT5G51410, AT5G51470, AT5G51560, AT5G51570, AT5G51795, AT5G51800, AT5G51880, AT5G51920, AT5G52010, AT5G52070, AT5G52280, AT5G52430, AT5G52547, AT5G52700, AT5G52750, AT5G52760, AT5G52882, AT5G52975, AT5G53020, AT5G53030, AT5G53140, AT5G53144, AT5G53270, AT5G53410,
AT5G53451, AT5G53486, AT5G53500, AT5G53570, AT5G53680, AT5G53690, AT5G53730, AT5G53740, AT5G53750, AT5G53780, AT5G53790, AT5G53840, AT5G53880, AT5G53900, AT5G53990, AT5G54067, AT5G54148, AT5G54210, AT5G54240, AT5G54460, AT5G54480, AT5G54531, AT5G54550, AT5G54580, AT5G54720,
AT5G54950, AT5G54980, AT5G55507, AT5G55530, AT5G55580, AT5G55750, AT5G55830, AT5G55856, AT5G55860, AT5G56040, AT5G56050, AT5G56060, AT5G56100, AT5G56120, AT5G56220, AT5G56260, AT5G56365, AT5G56430, AT5G56440, AT5G56480, AT5G56530, AT5G56590, AT5G56690, AT5G56745, AT5G56790,
AT5G56810, AT5G56880, AT5G56890, AT5G56920, AT5G56990, AT5G57010, AT5G57060, AT5G57123, AT5G57130, AT5G57330, AT5G57480, AT5G57510, AT5G57580, AT5G57710, AT5G57730, AT5G57840, AT5G57887, AT5G58000, AT5G58120, AT5G58200, AT5G58340, AT5G58410, AT5G58610, AT5G58640, AT5G58680,
AT5G58784, AT5G58900, AT5G59000, AT5G59050, AT5G59105, AT5G59110, AT5G59210, AT5G59260, AT5G59270, AT5G59360, AT5G59390, AT5G59460, AT5G59540, AT5G59732, AT5G59770, AT5G59790, AT5G59830, AT5G59940, AT5G60142, AT5G60150, AT5G60240, AT5G60400, AT5G60470, AT5G60580, AT5G60590,
AT5G60610, AT5G60630, AT5G60650, AT5G60760, AT5G60820, AT5G61190, AT5G61330, AT5G61412, AT5G61495, AT5G61570, AT5G61680, AT5G62080, AT5G62150, AT5G62260, AT5G62560, AT5G62576, AT5G62620, AT5G62627, AT5G62660, AT5G62800, AT5G62820, AT5G62890, AT5G62910, AT5G63020, AT5G63063,
AT5G63120, AT5G63130, AT5G63135, AT5G63180, AT5G63260, AT5G63410, AT5G63630, AT5G63710, AT5G64030, AT5G64150, AT5G64190, AT5G64220, AT5G64341, AT5G64342, AT5G64343, AT5G64401, AT5G64710, AT5G64816, AT5G64950, AT5G65000, AT5G65005, AT5G65170, AT5G65220, AT5G65260, AT5G65300,
AT5G65320, AT5G65440, AT5G65490, AT5G65575, AT5G65600, AT5G65650, AT5G65660, AT5G65687, AT5G65920, AT5G65980, AT5G65990, AT5G66050, AT5G66270, AT5G66370, AT5G66440, AT5G66500, AT5G66530, AT5G66535, AT5G66560, AT5G66580, AT5G66600, AT5G66631, AT5G66710, AT5G66817, AT5G66820,
AT5G66930, AT5G66950, AT5G67020, AT5G67090, AT5G67120, AT5G67140, AT5G67170, AT5G67340, AT5G67350, AT5G67430, AT5G67460, AT5G67490, AT5G67630, ATARD2, ATAUX2-11, ATB BETA, ATB' DELTA, ATBFRUCT1, ATCHX1, ATCHX8, ATCSA-1, ATCSLC08, ATDAD1, ATECP31, ATFP8,
ATG18D, ATG8E, ATGP4, ATH1, ATHB-15, AtHB23, ATHM3, AtIPCS1, AtIPCS2, ATK2, ATL3, ATL4, ATL4H, ATL5, ATL63, ATL9, ATM1, ATMAK3, ATMDAR2, ATMND1, ATMPK13, AtMYB103, ATMYC1, ATN, ATPK7,
ATRX, ATRZ-1A, AtRZ-1b, ATS2, AtS40-3, ATSERAT3;1, ATTPPA, ATTPS6, ATWHY2, ATZW10, AUG2, AUG4, AUG7, AUR1, AVA-P2, AXR4, B120, B160, BAG4, BAK1, BAM3, BAN, BAS1, BAT5, BBX12,
BBX13, BBX14, BBX16, BBX19, BBX26, BBX28, BBX30, BBX8, BCAT7, BCE2, BEE2, BEH3, BEL10, BETA-OHASE 1, BGAL3, BGLU28, BGLU36, BGLU41, BGLU47, BGLU6, BGLU7, BG_PPAP, bHLH104, bHLH115, bHLH121,
bHLH34, BIK1, BKI1, BLH11, BLH5, BLH6, BLH7, BLI, BLT, BNQ2, BNS, BOB1, BON2, BOU, BPC3, BPS2, BRCA2B, BRG3, BRI1, BRIZ1, BRL1, BRL2, BRL3, BRX-LIKE3, BRXL4,
BSK5, BSK6, BSK8, BSL1, BSL2, BTI2, BUBR1, BXL1, bZIP16, bZIP19, bZIP2, BZIP25, BZIP27, bZIP4, bZIP5, bZIP52, BZIP53, bZIP58, bZIP7, bZIP70, BZIP9, BZO1, BZO2H3, BZR1, BZS1,
C/VIF2, C2, CA2, CAB2, CAD1, CAD9, CALS1, CalS7, CAM5, CAM8, CAMBP25, CAND1, CAP1, CARA, CASP, CASP3, CASP5, CB5-B, CB5-C, CBF1, CBF4, CBL10, CBL6, CBL7, CBSX6,
CCB1, CcdA, CCMH, CCP2, CDC20.4, cdc2cAt, CDF1, CDF2, CDKD1;1, CDPK6, CDPK9, CDS4, CDT1, CEL2, CEL3, CEN2, CERK1, CF9, CH1, CHI, CHR11, CHR38, CHR4, CHX18, CHX20,
CHX21, CHX24, CIB1, CIB5, CID10, CID11, CID12, CID4, CID7, CIL, CIPK1, CIPK15, CIPK4, CIPK8, CKA1, CKA3, ckl7, CKX6, CKX7, CLC-A, CLE16, CLE17, CLE18, CLE19, CLE22,
CLE25, CLE41, CLE42, CLE44, CLE45, CLE8, CLE9, CLL2, CLO4, CLPB2, CLPB3, CLPB4, CML11, CMPG2, CNGC14, CNGC15, CNGC8, CNX1, CO, COBL2, COI1, COL2, COL9, COP1, COPT3,
COR27, CP1, CP12-1, cpHsc70-2, CPK1, CPK13, CPK17, CPK20, CPK21, CPK25, CPK28, CPK6, CPL5, Cpn60beta2, cPT6, CPUORF7, CRCK3, CRF1, CRF12, CRF2, CRF4, CRF6, CRK1, CRK11, CRK2,
CRK27, CRK3, CRLK1, CRN, CRR2, CRR3, CRR6, CRY2, CSD2, CSLA07, CSLA10, CSLA14, CSLD2, CSN5A, CSN6B, CSP3, CSTF77, CSY2, CSY5, CUC1, CUL1, CUL2, CUL3B, CVL1, CVP2,
CW9, CWINV2, CXE12, CYCA1;2, CYCA2;4, CYCA3;3, CYCB2;4, CYCB3;1, CYCD3;3, CYCP3;2, CYCP4;1, CYCT1;1, CYP51G1, CYP702A8, CYP705A12, CYP705A21, CYP708A2, CYP709B1, CYP711A1, CYP712A1, CYP715A1, CYP71A13, CYP71A25, CYP71B20, CYP71B22,
CYP71B36, CYP71B7, CYP71B8, CYP722A1, CYP735A2, CYP76C3, CYP76C5, CYP77B1, CYP78A8, CYP79A2, CYP79A3P, CYP79C2, CYP81D4, CYP81D5, CYP81G1, CYP84A4, CYP86A2, CYP86B1, CYP88A3, CYP96A9, CYP98A9, CYS2, D27, D6PKL1, DA1,
DABB1, DAD1, DAG1, DAG2, DAR2, DAR3, DAR6, DBP1, DCL3, DDF1, DDI1, DEL1, DEL2, DELTA-OAT, DELTA-VPE, DFD, DFO, DGK2, DGK6, DGL, DGR1, DHDPS1, DHDPS2, DHS1, DI21,
DIC2, DIN11, DIR1, DJ1A, DL1C, DML1, DMS11, DOF2, DOT5, DPA4, DPE1, DPE2, DPL1, DPMS3, DREB19, DREB2A, DREB2B, DRIP1, DRNL, DRT101, DSEL, DTA4, DTX35, DUF6, DUF9,
DUR, DWA2, DWF4, DXR, E2F3, EB1a, EBS3, EC1.4, ECA1, ECA3, ECA4, ECHIA, ECIP1, ECT1, ECT11, ECT2, ECT3, ECT5, ECT8, ECT9, EDA1, EDA14, EDA16, EDA21, EDA34,
EDA35, EDA36, EDA40, EDE1, EDL3, EDS16, EDS5, EFE, EGY1, EHB1, EHD1, EIF2 BETA, EIF4A-2, EIF4A1, EIL3, EIN3, ELC-Like, ELF3, ELF4, ELF6, ELF8, ELO1, ELO3, EMB1080, emb1129,
emb1138, emb1381, emb1427, emb1441, EMB1444, EMB1467, emb1692, EMB1865, emb1997, emb2204, EMB2217, EMB2279, EMB2369, EMB2719, emb2726, emb2731, emb2742, emb2746, EMB2754, EMB2759, EMB2794, EMB2799, EMB3006, EMB3011, EMB3105,
EMB3113, EMB3123, EMB3144, EML2, ENDO2, ENDO5, ENGase85B, ENODL14, ENODL15, ENODL16, ENODL9, ENT4, ENT6, EOL2, EP3, EPS1, ERD1, ERD2, ERD3, ERD4, ERD6, ERF1-3, ERF104, ERF110, ERF8,
ERG28, ESC, ESP1, ET2, ETO1, EXL2, EXL7, EXLB1, EXO70D1, EXO70E1, EXO70H5, EXO84B, EXPA14, EXPA15, EXPA6, EXPA9, EXPB3, EXT12, EXT3, FAB1C, FAC1, FAD2, FADA, FAF1, FAF2,
FAP2, FAS2, FBA4, FBH2, FBS4, FBW2, FD3, FDH, FDM1, FER1, Fh5, FH6, FH8, FHL, FIM1, FIO1, FIP1, FIP2, FLA10, FLA12, FLA17, FLA6, FLD, FLK, FLS6,
FOA1, FOLB2, FOLK, FPS1, FQR1, FRA3, FRA8, FRD3, FRS4, FRUCT5, FTIP1, FTSH6, FTSZ1-1, FTSZ2-1, FUR1, FUS5, FUT11, FUT2, FUT5, FWA, FZR2, G18E, G6PD1, G6PD2, GA2OX2,
GA2OX4, GA3OX3, GAD4, GAE4, GAE5, GAE6, GAI, GALS1, GALT1, GAMMA CAL2, GAPA-2, GAPCP-1, GASA3, GATA12, GATA19, GATA23, GATA27, GATA3, GATA5, GATA6, GATL10, GATL5, GAUT1, GAUT14, GBF6,
GDCH, GDPD3, GDU4, GER3, GF14 PHI, GGPS1, GGPS3, GGT1, GH3.9, GH9B8, GH9C2, GHR1, GID1B, GID1C, GL3, GLB1, GLIP3, GLIP7, GLP5, GLR1.3, GLR2.2, GLR2.7, GLR2.9, GLR3.5, GLR3.6,
GLTP2, GLU1, GLU2, GLX1, GLX2-1, GLX2-5, GLYI8, GMD1, GMII, GNA1, GOA, GolS1, GONST4, GONST5, GOX2, GPCR, GPK1, GPP1, GPT1, GPX2, GR-RBP3, GRF1, GRF2, GRF3, GRF6,
GRF8, GRI, GRP16, GRP9, GRX480, GS2, GSK1, GSL04, GSL1, GSL11, GSL12, GSO1, GSTF10, GSTF11, GSTL1, GSTL2, GSTL3, GSTT2, GSTU10, GSTU13, GSTU15, GSTU16, GSTU22, GSTU25, GSTU3,
GSTU4, GT2, GTA2, GTE6, GTL1, GulLO3, GulLO4, GUS1, GUS2, GUS3, GUT1, H2AXA, HA11, HA5, HA6, HA9, HAB1, HAC5, HAE, HAM1, HAM4, HAOX2, HAP6, HAP8, HAT1,
HAT14, HAT2, HB-2, HB1, HB18, HB20, HB22, HB24, HB25, HB30, HB32, HB33, HB40, HBP1, HCA2, HCF106, HCHIB, HCS1, HCT, HD1, HD2C, HDG1, HDG12, HDG4, HDG8,
HDH, HEB1, HEMG2, HGO, HIPP27, HIR1, HIR2, HIS4, HISN6B, HIT3, HK1, HK2, HKT1, HL, HLL, HMG2, HMGB1, HMGB3, HMGB6, HMGS, HO4, HON5, Hop1, HRB1, HS1,
HSA32, HSF1, HSF4, HSFB4, HSI2, HSL1, HSP1, HSP60, Hsp70-2, HSP91, HSPRO2, HTA11, HTA2, HTA6, HTB2, HUA1, HVA22A, HVA22B, HVA22F, HXK3, HY2, HYH, HYR1, IAA15, IAA16,
IAA18, IAA2, IAA29, IAGLU, IAR4, IBR3, ICDH, ICK3, ICK6, ICU2, IDD1, IDD11, IDD12, IDD14, IDD16, IDD2, IDD7, IDH-III, IDH-IV, IDH-VI, IDH2, IDL1, IDN2, ILR1, IM,
IMPA-5, IMPA-6, IMPA-7, INDH, INT4, IP5PII, IQD12, IQD13, IQD14, IQD25, IQD28, IQD29, iqd32, iqd33, IQD5, IQD7, IRE1-1, IREG1, IREG2, IRT2, IRT3, IRX15-L, IRX6, ITN1, ITPK4,
IYO, J8, JAL23, JAZ10, JLO, JMJ18, JP630, KAC2, KAN2, KCO2, KCO3, KCS14, KCS19, KCS21, KEA1, KICP-02, KIN10, KINESIN-13A, KING1, KLCR2, KNAT4, KNAT5, KNAT7, KNU, KP1,
KT1, KT2, KUF1, KUP11, KUP6, KUP9, LAC13, LAC8, LACS3, LACS9, LARP1a, LARP6b, LAS, LATE, LAX1, LBD10, LBD11, LBD15, LBD16, LBD39, LBD4, LCB1, LCBK2, LCR, LCR12,
LCR15, LCR16, LCR23, LCR27, LCR29, LCR3, LCR31, LCR33, LCR39, LCR40, LCR42, LCR48, LCR49, LCR54, LCR57, LCR62, LCR69, LCR7, LCR82, LD, LDA, LEJ2, LEP, LEW1, LGT8,
LHCB2.1, LHCB4.3, LHW, LIP1, LKP2, LNG1, LOG2, LOG3, LOG4, LOG5, LOJ, LOL2, LOX3, LOX4, LP1, LPAT3, LPP2, LPP3, LPP4, LPPbeta, LPPepsilon1, LPPepsilon2, LPR1, LpxD2, LRL1,
LRX1, LRX3, LSH9, LSM2, LSM6A, LSM8, LSU4, LTL1, LUG, LUH, LUL4, LUP1, LYK3, LYM1, MAB1, MAC3A, MAF1, MAF4, MAKR2, MAKR5, MAP65-1, MAP65-7, MAP70-1, MAP70-2, MAPKKK20,
MAPKKK5, MBD9, MC9, MCA1, MCM5, MDAR6, MED10A, MEE11, MEE13, MEE15, MEE21, MEE22, MEE40, MEE44, MEE47, MEE49, MEE5, MEE55, MEE62, MEE65, MEE8, MEE9, MEF29, MEF3, MEF7,
MES10, MES15, MES16, MES17, MES18, MES19, MES3, MES5, MES7, MFDX2, MFP2, MGL, MGP1, MIF2, MIOX5, MIR156d, MIR156e, MIR156g, MIR157a, MIR158b, MIR159a, MIR159b, MIR160b, MIR160c, MIR162a,
MIR166a, MIR166b, MIR166c, MIR166e, MIR166f, MIR167a, MIR167c, MIR168a, MIR169n, MIR172d, MIR2111b, MIR319a, MIR390a, MIR394b, MIR395d, MIR395e, MIR395f, MIR396a, MIR397a, MIR398a, MIR399a, MIR399c, MIR407, MIR417, MIR418,
MIR771, MIR776, MIR781a, MIR822, MIR824, MIR831, MIR837, MIR849, MIR851, MIR866, MIR867, MKK3, MKK4, MKK6, MKS1, MLO10, MLO12, MLO2, MLP-300B, MLP165, MLP328, MMD1, MNS2, MOB1-like, MOD1,
MOL1, MORF1, MORF3, MORF9, MP, MPC, MPK1, MPK14, MPK17, MPK20, MRB1, MRLK, MS1, mSFC1, MSH4, MSI1, MSL5, MSL6, MSL9, MSP2, MSR1, MSRA5, MSS3, MST1, MT2A,
MT2B, MTA, mtLPD2, MTM1, MTM2, MTO2, MTO3, MUB1, MUB4, MUR4, MYA1, MYB0, MYB100, MYB102, MYB104, MYB107, MYB11, MYB111, MYB113, MYB117, MYB118, MYB119, MYB13, MYB16, MYB2,
MYB22, MYB3, MYB33, MYB37, MYB3R2, MYB47, MYB49, MYB55, MYB58, MYB59, MYB6, MYB60, MYB61, MYB62, MYB68, MYB69, MYB7, MYB80, MYB84, MYB86, MYB92, MYB99, MYBC1, MYBL2, MYC2,
MYC3, MYC4, MYR1, MYR2, NAC005, NAC014, NAC020, NAC024, NAC028, NAC032, NAC036, NAC044, NAC045, NAC046, NAC047, NAC050, NAC052, NAC057, NAC062, NAC077, NAC080, NAC085, NAC088, NAC090, NAC095,
NAC096, NAC097, NAC101, NAC103, NAC3, NAC6, NADP-ME1, NADP-ME2, NADP-ME3, NADP-ME4, NAF1, NAI1, NANA, NAP, NAP57, NAS4, NAT7, NAT8, NCBP, NCLPP7, NCRK, NDC1, NdhN, NdhU, NDPK2,
NEK5, Nek7, NET1A, NET1D, NET2D, NET4A, NF-YA2, NF-YA3, NF-YA6, NF-YB11, NF-YB12, NF-YC11, NF-YC3, NF-YC9, NFD4, NFU1, NFU4, NGA4, NHL25, NIK1, NIK3, NIMIN-2, NIP2;1, NKS1, NLP7,
NodGS, NOI, NOL, NOXY38, NP3, NPC2, NPGR2, NPH3, NPH4, NPY2, NPY3, NPY5, NRAMP1, NRAMP2, NRAMP3, NRB4, NRP1, NRPB12, NRPB3, NRPB6A, NRPD1A, NRPD4, NRS/ER, NRT1.1, NRT1.8,
NRT1.9, NRT2.3, NSP1, NST-K1, NST1, NTL, NTL9, NTRA, NUDT10, NUDT18, NUDT22, NUDT5, NUDT8, NUDX15, NUDX25, NUDX27, NUP1, NVL, OBF5, OBP2, OCT1, OEP16-3, OEP7, OFP1, OFP12,
OFP16, OFP17, OFP2, OFP5, OFP6, OFP7, OLEO3, OMT1, OPS, ORC3, ORP4C, OTP43, OVA1, OXS2, OXS3, P4H2, P4H5, PAB2, PAC1, PAD3, PAG1, PAL3, PAO5, PAP1, PAP13,
PAP17, PAP18, PAP19, PAP2, PAP20, PAP22, PAP29, PAPS3, PARP1, PBB2, PBC2, PBE1, PBL1, PBP1, PBRP, PC-MYB1, PCB2, PCME, PCR11, PD1, PDCB4, PDE135, PDE247, PDE340, PDE345,
PDF1.2c, PDF2.1, PDIL1-5, PDLP7, PDV1, PDX1.2, PECT1, PEI1, PELPK2, PER4, PERK1, PERK8, PFA-DSP1, PFA-DSP2, PFK5, PG1, PGDH, PGI1, PGIP1, PGK1, PGL4, PGL5, PGR7, PGSIP1, PGSIP3,
PHB3, PHOT1, PHP, PHS2, PHT1;2, PHT3;3, PHT4;1, PHT4;2, PHV, PHYB, PHYE, PHYLLO, PI, PID, PID2, PIF3, PIF7, PIL2, PIMT1, PIN3, PIN4, PIN6, PIP1;5, PIP1B, PIP1C,
PIP5K3, PIP5K9, PIR121, PIS2, PK1B, PLA-I{beta]2, PLA-I{gamma}1, PLA2-ALPHA, PLC1, PLC5, PLC9, PLDDELTA, PLDP2, PLIM2b, PLL1, PLL4, PLR1, PLT2, PMD2, PME1, PME3, PME38, PnsB1, PnsB2, PnsB4,
PNT1, POK, POLD4, POLGAMMA2, POR C, PP2-A1, PP2-A10, PP2-A13, PP2-A2, PP2-B1, PP2-B12, PP2-B14, PP2-B5, PP2-B7, PPa2, PPAN, PPC1, PPX2, PR-1-LIKE, PRA1.B6, PRA1.G2, PRA1.H, PRAF1, PRK1, PRK4,
PRK5, PRL, PRL1, PRMT4A, PROPEP4, PROT2, PRP4, PRR9, PRS, Prx37, PRXCA, PRXQ, PSD, PSK1, PSK4, PSK5, PSK6, PSY1R, PTAC18, PTB3, PTF1, PTL, PTM, PTR1, PUB17,
PUB22, PUB23, PUB29, PUB38, PUM11, PUM17, PUM2, PUM4, PUM7, PUM9, PUP2, PUP5, PUP6, PUP9, PUX3, PUX4, PWD, PWP2, PXN, PXY, PYD1, PYL13, PYL4, PYR1, PYRB,
QS, QUL2, QWRF2, RAB7A, RAB8, RABA1c, RABA1d, RABA4a, RABA4B, RABA4C, RABG3B, RAC10, RAC2, RAC6, RAD23D, RAD4, RAD51B, RAD9, RALFL13, RALFL3, RAP2.2, RAP2.4, RAX2, RBL14, RBL15,
RBL4, RBP1, RBP47C, RCAR1, RCE1, RCF3, RCI2A, RCK, RCY1, RD20, RD26, RDR6, RDUF2, REM22, REV, REV1, RGE1, RGF2, RGF5, RGF7, RGL2, RGLG1, RGLG2, RGP1, RHA1A,
RHA2B, RHA3B, RHD1, RHD2, RHL1, RHM3, RHS19, RIC7, RIN4, RING1B, RIP1, RIP2, RIP4, RKL1, RKP, RLK4, RLP19, RLP29, RLP38, RLP46, RLP48, RLP55, RLP56, RMA2, RNS3,
ROC5, ROC7, ROP1, ROP9, ROPGEF10, ROPGEF11, ROPGEF2, ROPGEF9, ROXY1, RPB5E, RPF2, RPF3, RPK1, RPK2, RPL, RPL12-B, RPL16A, RPL18, RPN10, RPN1B, RPS14, RPS17, RPS2, RPS28, RPS4,
RPS5B, RPT2, RPT6A, RR18, RR2, RR20, RR22, RRP41, RRS1, RSH2, RSL4, RSZ22, RTFL10, RTFL18, RTFL19, RTFL2, RTFL7, RTFL9, RTNLB3, RUG1, RUL1, RUS3, RUXF, RVE2, SAC51,
SAM1, SAP130a, SAP18, SARD1, SARK, SBI1, SBT4.12, SCAB1, SCE1, SCL3, SCO3, SCP2, scpl10, SCPL15, scpl17, scpl20, scpl28, scpl3, SCPL32, scpl41, SCPL45, scpl47, SCR, SCRL20, SCRL9,
SCY1, SD1-29, SD2-5, SDE3, SDG11, SDG21, SDG29, SDG37, SDH4, SDP1-LIKE, SDP6, SDR1, SDR5, SDS, SDT, SE, SEC8, SEOa, SEOR1, SEP2, SERAT2;1, SERK1, SERK2, SERK5, SETH2,
SETH3, SETH6, SEX4, SFC, SFH3, SFP1, SFR2, SGP1, SGR2, SGR5, SGR9, SHA, SHB1, SHM7, SHN1, SHP2, SHT, SHV3, SHW1, SHY2, SIAR1, SIG2, SIGA, SIP2;1, SK 11,
SK12, SK20, SK4, SK41, SK6, SKIP5, SKOR, SKS1, sks10, sks17, sks18, SLAH1, SLAH2, SLD2, SLK1, SmD3, SMO2-2, SNAP29, SNAP33, SNC4, SNOR95, SNRK2.2, SNX2b, SOG1, SOL1,
SON1, SOS3, SP1L2, SP1L4, SPA4, SPC98, SPD1, SPDS1, SPH1, SPHK2, SPIK, SPK1, SPL, SPL10, SPL15, SPL4, SPL5, SPL7, SPP2, SPPL3, SPS1, SPS2F, SPX4, SQE6, SR1,
SR34b, SRF1, SRF7, SRO2, SRS3, SRS5, SRT2, SS3, SSI2, SSL1, SSN2, ST2A, STH, STM, STN1, STN8, STP4, STP6, STT3A, SUA, SUC5, SULTR2;1, SULTR4;1, SUMO1, SUMO5,
SUP, SURF1, SUS6, SUT2, SUT4, SUVH1, SUVH5, SUVH9, SUVR1, SUVR5, SWC2, SWEET1, SWEET12, SWEET3, SWEET4, SWEET9, SWEETIE, SWI2, SYD, SYP112, SYP124, SYP23, SYP31, SYP42, SYTB,
TADA, TAF2, TAG1, TAP38, TAPX, TAR2, TAS1A, TAS1B, TAS1C, TAS3b, TASIR-ARF, TBL1, TBL11, TBL26, TBL28, TBL32, TBL35, TBL36, TBL42, TBL43, TBP2, TCP1, TCP20, TCP24, TCP4,
TCP9, TCX2, TED3, TED4, TES, TET5, TET6, TFL1, TGA9, TGG1, TH8, THE1, THO1, THX, THY-1, TIC21, Tic22-III, Tic32-IVa, TIFY8, TIM44-2, TIM50, TIM8, TIR1, TLP-3, TLP1,
TLP3, TLP9, TMK1, TMKL1, TMT1, TMT2, TOC120, TOC132, TOC34, TOC64-V, TOC75-IV, Toc90, TOE2, TOM20-3, TOM20-4, TOM22-V, TOPP6, TPR10, TPR12, TPR15, TPR16, TPR2, TPS10, TPS4, TPS7,
TRB2, TRFL5, TRFL6, TRFL8, TRM11, TRM12, TRM14, TRM15, TRM24, TRM31, TRM82, TRN2, TRP1, TRXF1, TRZ4, TSA1, TSL, TT12, TT16, TT7, TTR1, Tudor2, TY1, U2.2, U2.4,
U2.6, U3B, UBA1, UBC1, UBC14, UBC22, UBC28, UBC29, UBC30, UBC31, UBC35, UBC6, UBL5, UBP1, UBP14, UBP18, UBP23, UBQ1, UCC1, UCC2, UCP5, UGD3, UGE1, UGE3, UGP1,
UGT71B1, UGT71C3, UGT72E2, UGT73B3, UGT74F1, UGT75B1, UGT76E1, UGT78D3, UGT85A5, UMAMIT15, UMAMIT20, UMAMIT22, UMAMIT24, UMAMIT31, UMAMIT41, UMAMIT45, UMAMIT8, UMAMIT9, UNE1, UNE12, UNE9, UPL4, UPL5, URH1, UTR2,
UVH6, UVR3, VAL3, VAM3, VAMP713, VAMP725, VAMP727, VAP27-2, VAT1, VATG3, VCL1, VDAC2, VGDH2, VHA-A2, VHA-A3, VIIIA, VIP4, VLN1, VLN2, VLN3, VLN4, VOZ1, VPS28-1, VPS34, VPS35C,
VPS46.1, VPS46.2, VPS60.1, VSR6, WAK4, WAKL1, WAV2, WAVH1, WHY1, WIH1, WIN2, WIP1, WIP3, WLIM2b, WNK1, WNK5, WOX13, WOX14, WOX4, WOX7, WOX8, WPP1, WPP3, WRKY15, WRKY17,
WRKY18, WRKY2, WRKY20, WRKY21, WRKY25, WRKY27, WRKY28, WRKY29, WRKY31, WRKY32, WRKY39, WRKY4, WRKY41, WRKY47, WRKY48, WRKY51, WRKY59, WRKY62, WRKY65, WRKY66, WRKY70, WRKY74, WRKY8, WVD2, XBCP3,
XCP1, XCP2, XERICO, XGD1, XIC, XIF, XIG, XIP1, XLG2, XND1, XPB1, XRI1, XTH10, XTH11, XTH14, XTH28, XTH32, XTH8, XTH9, XXT4, XYL4, XYP2, YSL3, YSL8, YUC7,
YUC9, ZAC, ZAT11, ZCF61, ZFN1, ZFP1, ZFP7, ZFP8, ZIF1, ZIFL2, ZIGA4, ZIP1, ZIP6, ZML1, ZPR2, ZW18

Family: C2C2dof
Product: Dof-type zinc finger DNA-binding family protein
GEO sample: GSM1925176
